Gene list: NOTCH Receptors Signaling
Species: Homo sapiens
Database: Enrichr library Elsevier Pathway Collection
Set type: genes taking part in a curated pathway
Resource: http://www.transgene.ru/disease-pathways/

Genes (29):
ADAM17, AP2A1, CCND1, CDKN1A, CIRSR, CTBP1, DTX1, FBXW7, FURIN, HDAC1, HES1, HEY1, HEY2, JAG1, JAG2, KDM5A, MAML1, MIB1, NCOR2, NEDD4, NOTCH1, NOTCH2, NOTCH3, NOTCH4, NUMB,
RBPJ, SLC35D2, SNW1, SPEN
